Organism: Rattus norvegicus
Source: Rat Genome Database disease ontology annotations
Evidence codes: ISO sequence orthology

Genes annotated directly (2):
- Ankh (ANKH inorganic pyrophosphate transport regulator): ISO PMID:12297987
- Pomc (proopiomelanocortin): ISO from CTD PMID:8035395

Further genes annotated to more specific terms (1):
Alpl

Disease: chondrocalcinosis
An arthritis that has material basis in the accumulation of salt crystals located in joint.
Identifier: DOID:1156
Synonyms: Calcium Pyrophosphate Deposition Disease; Calcium Pyrophosphate Dihydrate Deposition; chondrocalcinoses; pseudogout
Parent terms: is a arthritis; is a Crystal Arthropathies
Child terms with annotated genes: Chondrocalcinosis 2 (2)
